ATRIAL SEPTAL DEFECT 1
Homo sapiens, DisGeNET, all sources

UMLS: C1862389
Class: Disease or Syndrome

Score 0.3 or more (3):
TRIP12, MYT1L, GABRQ

Score 0.1 to 0.3 (6):
- CCN1 (cellular communication network factor 1)
- NTF3 (neurotrophin 3)
- SHANK3 (SH3 and multiple ankyrin repeat domains 3)
- ARSD (arylsulfatase D)
- TBX5 (T-box transcription factor 5)
- TPM1 (tropomyosin 1)

Score below 0.1, mostly text-mined (82):
FOXC1, PITX2, SMS, RSS, CYP11B2, CRP, IL1B, IL18, ASNS, BDNF, BMP4, CYP1B1, PTEN, TLL1, WNT1, SHANK2, CNTNAP2, ACTC1, ACTN4, OPN1SW, CAPG, CAT, CDH11, COL4A1, COMT,
NKX2-5, CYP2E1, DPYSL3, ELK3, FOXE3, FMR1, GRM5, GRM7, HLA-DRB1, IL1A, IL4, IL6, CXCL8, KLRC2, LGALS7, MECP2, MEFV, MMP3, MSX1, MSX2, MTHFR, MYH6, PAX6, PCYT1A, PITX3,
POMC, RELN, SAA1, SAA2, SCN2A, SNAP25, SOD1, CDKL5, SYN2, TGFB1, TNF, TNFRSF1A, VEGFA, DGCR6, PHB2, KDM4C, INTU, PLAC8, ARID4B, STX18, NUFIP2, SIL1, CNTNAP3, ELMOD3, EBPL,
SYTL4, RBM45, OSR1, B3GLCT, MDD1, LGALS7B, CERNA3
